GO term: (2E)-butenoyl-CoA hydratase activity
Species: Dictyostelium discoideum
Database: Gene Ontology annotations
Description: Catalysis of the reaction: 3-hydroxybutanoyl-CoA = (2E)-butenoyl-CoA + H2O. (2E)-butenoyl-CoA is also known as crotonoyl-CoA.
Identifier: GO:0120092
Synonyms: crotonyl-CoA hydratase activity
Parent terms: is a 3-hydroxyacyl-CoA dehydratase activity
Aspect: molecular function
Evidence codes: IEA electronic annotation; ISS sequence or structural similarity

Genes annotated directly (1):
- echs1 (enoyl Coenzyme A hydratase, mitochondrial): enables, ISS; IEA
